DNAI4 (Homo sapiens): relations recorded in MSigDB transcription factor motif sets

DNAI4 has its expression controlled by CRX; CUX1; E2F1; ELK1; HNF1A; MAZ; MYB; NRF1; PAX5; PDX1; SP1; SPI1.